Sema4b
Mus musculus, miEAA, miRTarBase mature

microRNAs (19):
- mmu-miR-1195
- mmu-miR-1946a
- mmu-miR-1946b
- mmu-miR-3078-5p
- mmu-miR-3089-5p
- mmu-miR-344g-5p
- mmu-miR-34a-5p
- mmu-miR-34b-5p
- mmu-miR-34c-5p
- mmu-miR-449a-5p
- mmu-miR-449b
- mmu-miR-449c-5p
- mmu-miR-5135
- mmu-miR-541-5p
- mmu-miR-546
- mmu-miR-665-3p
- mmu-miR-709
- mmu-miR-804
- mmu-miR-876-5p
